Gene list: monoamine transport
Species: Homo sapiens
Database: Harmonizome dataset GO Biological Process Annotations 2015
Description: The directed movement of monoamines, organic compounds that contain one amino group that is connected to an aromatic ring by an ethylene group (-CH2-CH2-), into, out of or within a cell, or between cells, by means of some agent such as a transporter or pore. (Gene Ontology, GO_0015844)
Link: http://amigo.geneontology.org/amigo/term/GO:0015844
Set type: biological process

Genes (23):
- CADPS (calcium dependent secretion activator)
- CHRM5 (cholinergic receptor muscarinic 5)
- DRD1 (dopamine receptor D1)
- FCER1A (Fc epsilon receptor Ia)
- FCER1G (Fc epsilon receptor Ig)
- LY6E (lymphocyte antigen 6 family member E)
- MECP2 (methyl-CpG binding protein 2)
- NISCH (nischarin)
- P2RX1 (purinergic receptor P2X 1)
- PARK7 (Parkinsonism associated deglycase)
- PICK1 (protein interacting with PRKCA 1)
- PRKN (parkin RBR E3 ubiquitin protein ligase)
- SLC18A1 (solute carrier family 18 member A1)
- SLC18A2 (solute carrier family 18 member A2)
- SLC22A1 (solute carrier family 22 member 1)
- SLC22A3 (solute carrier family 22 member 3)
- SLC29A4 (solute carrier family 29 member 4)
- SLC6A2 (solute carrier family 6 member 2)
- SLC6A3 (solute carrier family 6 member 3)
- SLC6A4 (solute carrier family 6 member 4)
- SNCA (synuclein alpha)
- SYK (spleen associated tyrosine kinase)
- XBP1 (X-box binding protein 1)
